Organism: Homo sapiens
Source: ChEA3, ARCHS4 co-expression library
Content: the 300 genes whose expression follows the factor's most closely across public RNA-seq samples

Co-expressed genes (300):
ZNF556, CA5A, FAM221A, TSLIG3C, ZBTB8B, ZNF793, ZNF713, AP4S1, NPFFR1, GTF2IRD2, ZNF774, PGBD4, MORN3, TMEM266, EFCAB12, NMNAT1, KIR3DX1, TRIM73, MCF2L2, PKD1L2, ZNF891, HCAR1, GEMIN6, TRIM72, PDZD7,
P2RX5-TAX1BP3, TCF23, ATXN7L3, ZBTB8A, PCDHB1, SCLY, OR7D2, OLA1P3, ATP1A4, SLC35E3, MPV17L, ZNF665, ZNF506, PCDHA4, C5AR2, NFE2L1, HERC2P8, ZNF554, MOGAT3, MPLKIP, HERC2P5, CCDC122, WTIP, CATSPERG, METTL21A,
RBM22P2, ZNF26, ACBD7, IZUMO2, U2AF2, FAAP24, CEP43, CCNB3P1, USHBP1, ZNF674, STPG1, PPP5D1P, RPS6KA5, CNR2, ZNF716, GANAB, HNRNPA1P54, ISY1-RAB43, TLCD2, MINK1, NUGGC, ZNF382, MANSC1, INO80C, BCAS4,
TSPAN10, ZNF431, BLTP2, FAM227A, EFCAB11, RAD23B, RNFT2, ZNF850, HINFP, MRPS17P1, KIF6, PBX2, ALG14, FAM120A, DAND5, KCTD19, TSLIG1, ABHD1, TCEANC2, PDE4C, MAS1, TMEM116, ADGRD2, NMTRS-TGA3-1, IGHD1-1,
IGHD1-14, IGHD1-20, IGHD1-26, IGHD1-7, IGHD1OR15-1A, IGHD1OR15-1B, IGHD2-21, IGHD4-11, IGHD4-17, IGHD4-23, IGHD4-4, IGHD4OR15-4A, IGHD4OR15-4B, IGHD5-12, IGHD5-18, IGHD5-24, IGHD5-5, IGHD5OR15-5A, IGHD5OR15-5B, IGHD6-13, IGHD6-19, IGHD6-25, IGHD6-6, IGHD7-27, IGHVIII-22-2,
TRBD1, TRDD1, TRDD2, TRDD3, TRIM60P10Y, RILPL1, ELOCP4, IGHD3OR15-3A, IGHD3OR15-3B, LRRC36, ELOCP13, YWHAEP2, TSPY21P, ZNF383, KRTAP5-14P, GNB1, MTND3P3, SLC9A4, TSPY16P, NOP9, MOGS, AAMDC, LRRD1, APH1A, PRRC2A,
PRR19, GTF2IP7, TMEM105, KCNG4, ZNF70, IGHD2OR15-2A, IGHD2OR15-2B, LRRC57, PTGES3L, PSPN, FBXO48, LRTOMT, PCDHGA6, RASGRP3, ELOCP9, PXMP4, KDM5C, SPINK9, TMEM192, PPP1R9B, TAOK2, F2RL3, FAM228B, GALR1, BAG6,
SSTR2, EEF2, DLEU1, CDY8P, LRRC74B, ZIM3, DMAC2L, XPNPEP3, MYH9, CFAP92, LYRM4, ACOT11, XKR9, UPF1, SLC27A5, SLC26A8, FLII, MTND3P20, SMG5, PRKCSH, FAM168B, AKT1, CFAP74, NUCB1, PDCD6IPP2,
CNKSR3, LASP1, MTFMT, DHODH, GLYR1, SH2D3A, CCDC30, HYKK, CDC42BPB, GSTO2, NACC1, TMEM212, CLN3, RHBG, CATIP, SPIRE2, NDUFV3, ZNF90P3, ARF3, HTN1, CMC2, PDE11A, SREBF2, ZKSCAN3, TERB1,
NEK5, ZNF320, AMD1P4, KIAA2012, DNAL1, TFAP4, ASB3, MEIOC, SLC14A2, OPA3, ZNF519, CYSLTR1, ADAMTSL3, RPS6P20, IFT22, ZBTB3, HDGF, HNRNPL, CYB5R5, FAM153CP, ORC4, COA8, ZNF396, HDLBP, TRAF7,
CCDC125, SPATA6L, CFAP69, CIC, UBTF, SPC25, SPACA6, PLA2G4C, PPIAL4G, IDO2, MYO15A, SLC25A45, FOXL2NB, IGKV2D-36, TOGARAM2, CYP27C1, ORC6, SLC25A16, ZNF8, MGAT4C, PTGR2, CRYBB2P1, EYS, PIP5KL1, REXO1L1P,
SBF1, SULT1C2, CHAF1B, MTO1, EIF4G1, ZNF785, E2F3P2, ELOCP10, ELOCP34, KRT42P, EFCAB6, PLEKHD1, SP1, OPHN1, INPPL1, ZDHHC5, DNASE1, ZNF445, ADAMTS4, ZDHHC24, ZNF670-ZNF695, ZNF99, HNRNPUL2-BSCL2, NOS1, ABL1

Transcription factor: ZSCAN5A (zinc finger and SCAN domain containing 5A)
